# 16951154-Table1

Organism: Homo sapiens
Source: Harmonizome dataset GeneSigDB Published Gene Signatures
Set type: PubMedID
Association: gene-PubMedID associations by PubMedID of publication reporting gene signature
Measurement: association by data aggregation

Genes (36):
CKS2, CDKN1A, PCNA, TYMS, SIN3B, CUL4A, RCBTB1, PDCD10, NKX3-1, CLU, CDC6, DHFR, APLP1, PRC1, THBS1, MCM2, KLK2, PRDX4, BIRC5, MCM4, RRM2, APAF1, TK1, MYC, BAD,
SPDEF, MCM7, IL1RN, RLN2, FKBP5, SMARCD3, VHL, TUSC3, PAWR, SKP2, KLK3

Study: PMID:16951154
Link: http://genesigdb.org/genesigdb/signaturedetail.jsp?signatureId=16951154-Table1
